Organism: Drosophila melanogaster
Source: Alliance of Genome Resources disease annotations
Evidence codes: IEA electronic annotation

Associated genes (2):
- Kul (Kuzbanian-like): implicated via orthology, IEA based on ADAM10 (Hsa)
- kuz (kuzbanian): implicated via orthology, IEA based on ADAM10 (Hsa)

Disease: reticulate acropigmentation of Kitamura
A pigmentation disease characterized by lesions that initially arise as letiginous, hyperpigmented macules in a reticular pattern on the dorsal aspect of the hands and feet. Over time, lesions may spread proximally and may darken; palmoplantar pitting and dermatoglyphic disruption may also be present.
Identifier: DOID:0060258
Synonyms: Acropigmentatio Reticularis; Kitamura Reticulate Acropigmentation; RAK; RAPK; Reticulate Pigmentation of Kitamura; RPK
Parent terms: is a Dowling-Degos disease
